Organism: Homo sapiens
Source: Probes & Drugs

Targets (23):
- ALDH1A1 (aldehyde dehydrogenase 1 family member A1): biochemical pActivity 4.45
- CYP3A4 (cytochrome P450 family 3 subfamily A member 4): biochemical pActivity 4.8
- MEN1 (menin 1): biochemical pActivity 5.0
- GLRA3 (glycine receptor alpha 3): modulator
- GLRA2 (glycine receptor alpha 2): modulator
- GRIN2C (glutamate ionotropic receptor NMDA type subunit 2C): antagonist; biochemical pActivity 8.5
- ALOX15 (arachidonate 15-lipoxygenase): biochemical pActivity 4.7
- GRIN3A (glutamate ionotropic receptor NMDA type subunit 3A): antagonist; biochemical pActivity 8.5
- GLRB (glycine receptor beta): modulator
- GRIN2B (glutamate ionotropic receptor NMDA type subunit 2B): antagonist; biochemical pActivity 8.5
- MAPT (microtubule associated protein tau): biochemical pActivity 4.7
- KDM4E (lysine demethylase 4E): biochemical pActivity 4.4
- KMT2A (lysine methyltransferase 2A): biochemical pActivity 5.0
- GPR17 (G protein-coupled receptor 17): cellular pActivity 5.79
- HPGD (15-hydroxyprostaglandin dehydrogenase): biochemical pActivity 4.7
- GLRA1 (glycine receptor alpha 1): modulator
- GRIN2D (glutamate ionotropic receptor NMDA type subunit 2D): antagonist; biochemical pActivity 8.5
- TSHR (thyroid stimulating hormone receptor): biochemical pActivity 4.4
- GRIN1 (glutamate ionotropic receptor NMDA type subunit 1): biochemical pActivity 8.5
- GRIN2A (glutamate ionotropic receptor NMDA type subunit 2A): antagonist; biochemical pActivity 8.5
- GRIN3B (glutamate ionotropic receptor NMDA type subunit 3B): antagonist; biochemical pActivity 8.5
- HSD17B10 (hydroxysteroid 17-beta dehydrogenase 10): biochemical pActivity 4.5
- ALOX12 (arachidonate 12-lipoxygenase, 12S type): biochemical pActivity 5.15

Compound: Gavestinel
